Organism: Mus musculus
Source: CellMarker 2.0
Tissue: Peripheral blood
Condition: normal

Marker genes (1):
- FcγR3: experiment (PMID 34106206)

Cell type: Classical (CD14+ FCGR3−)monocyte, Peripheral blood
Papers: VISTA is an activating receptor in human monocytes. The Journal of experimental medicine 2021 (PMID 34106206)
